Organism: Homo sapiens
Source: Harmonizome dataset Pathway Commons Protein-Protein Interactions
Set type: interacting protein
Association: protein-protein associations from low-throughput or high-throughput protein-protein interaction data
Measurement: association by data aggregation

Genes (7):
GRK1, GRK7, GRK4, GRK2, GRK6, GRK5, GRK3

Gene set: HTR5A
5-hydroxytryptamine (serotonin) receptor 5A, G protein-coupled. The neurotransmitter serotonin (5-hydroxytryptamine, 5-HT) has been implicated in a wide range of psychiatric conditions and also has vasoconstrictive and vasodilatory effects. The gene described in this record is a member of 5-hydroxytryptamine (serotonin) receptor family and encodes a multi-pass membrane protein that functions as a receptor for 5-hydroxytryptamine and couples to G-proteins. This protein has been shown to function in part through the regulation of intracellular Ca2+ mobilization. [provided by RefSeq, Jul 2008] (NCBI Entrez Gene Database, 3361)
Link: http://www.ncbi.nlm.nih.gov/gene/3361
